Oocyte:Ovary
Homo sapiens, Enrichr library CellMarker Augmented 2021

Set type: marker genes of a cell type
Resource: http://biocc.hrbmu.edu.cn/CellMarker/

Genes (83):
BICD1P1, TMEM202, GP6, FOSB, PRAMEF20, WHAMM, DNAJB8, TULP2, NLRP9, RGS17P1, GP1BA, GPR32, ZAN, CATSPERG, VN1R5, CFAP144P1, TTLL8, FOXR1, CASP8, PATL2, TEX14, WDR87, NLRP4, TKTL2, LHX3,
MAP4K1, GOLGA6L22, IRGC, OR11G2, NPIPB11, TRIM64DP, PP2D1, GPR152, KCNJ14, PKD1L3, ZNF705EP, SPATA31D5P, OR10K1, FKBP6, GOLGA2P11, SLFN14, SPATA31D3, TRIM53BP, DCAF4L1, MT1XP1, FNDC7, CATSPERD, PRAMEF25, ADAM30, REXO1L6P,
TRIM73, EFCAB8, KYNUP1, DRC11L, NLRP13, RPL34P22, RXFP4, GOLGA6A, FAM169BP, SPATA31D4, PRAMEF14, TOPAZ1, DNM1P34, PRAMEF19, TGM4, TAS1R2, ACTL7B, KRT17P5, CCDC38, ANHX, FAM209A, NOBOX, KYNUP3, CCDC73, ASTL,
NLRP5, DNAJB13, PRAMEF6, TEX28, RAD9B, SPZ1, FAM194C, RBM44
